Organism: Homo sapiens
Source: GTRD 20.06 (part 3 of 6)
Method: at least one ChIP-seq meta-cluster of the factor in the promoter, -1000 to +100 bp from the transcription start site

Bound genes, continued:
AC091564.5, CCNYL1, ATXN7L2, ENSG00000280367, CAAP1, GPR101, ENSG00000280349, MIR34C, FKBP8, AL390294.1, MKLN1, ARL4A, KIF20B, COL8A1, SUSD4, TMEM37, TGFBRAP1, RYR1, ENSG00000260735, MFAP3, GDF3, CLSTN2, VIPR1, ESRRA, INAVA,
ENSG00000231770, ENSG00000248334, B3GALT9, DDX17, METTL17, TFAP2E, ZBED1, LMAN1, TENT5A, FBXO6, AC016737.2, MLLT3, LINC01280, ATAD1, BAMBI, SLC38A2, ENSG00000272677, PGAM1, DLL1, CREB3L2, FREM3, SFXN2, TBC1D30, SDCBP2-AS1, ENSG00000250634,
ETF1, MPZL1, FOXP4, CSTF3, INAFM2, SYNGR2, SNORD118, ANKS1B, MSMO1, ENSG00000255145, TCEAL8, BCL2L11, ZNF721, ARID3A, ENPP4, MESP1, ALMS1, SOS1, AC013451.2, OS9, MRPL9, LATS2, WDR54, AC006058.3, ENSG00000258130,
NDFIP2, COPS6, STUM, LIMD1, POLRMT, EMX2OS, ZNF343, C1D, AC245052.1, PIK3R5-DT, LRRC3B, CDK10, CAPN12, ENSG00000234636, MAGOH-DT, PPP1R13L, ENSG00000254791, FNDC10, SBF2-AS1, AC078883.2, RASAL3, AC134043.2, CIAO3, ANKRD27, KLRG1,
NBPF25P, DDX11L2, LOC102546299, HNRNPA1, TASP1, PRRG3, HCG27, KLF7, SLC15A2, GOSR2, ZNF764, ZNF681, PIGC, ORC2, C11orf24, RNF157, ENSG00000254854, TMC4, KCNS2, SF3B5, RSBN1L, ENSG00000253954, NOTCH3, PBX3, ABHD13,
DYRK4, ENSG00000226912, MED26, MIR4692, SNORD55, ENSG00000179460, ARFGEF1-DT, POLR1C, MTFP1, COL19A1, ENSG00000224897, SRP68, CCNF, ENSG00000241532, CPLANE2, LOC105375875, PLPP1, AVPI1, METTL5, PCYT2, GABRA5, MACIR, CLIP2, AL096869.3, AIFM1,
CHTF18, LRRC51, KATNBL1, SUPT5H, RPSAP31, NR2C2AP, TMEM50A, MICU3, ZCCHC2, AC008738.1, PTPN9, HPSE, SLC25A25, COX7CP4, CCT2, GTF2IRD1, GCAT, ENSG00000258256, COL25A1, GFRA3, ARHGAP26, SLC7A2, GRB10, DRG1, PARD6A,
CYTH3, SLC4A2, GTF2I, ORMDL3, HM13-IT1, MIR3142HG, FOXI3, HGS, H2BC13, IVNS1ABP, TMEM63C, MISP3, CMC1, EIF1AY, TNK1, ENSG00000261575, ENSG00000253865, ZNF189, AL136131.3, DNAH1, UFM1, ENSG00000230337, LOC100419318, PRMT3, SHFL,
MAN2B2, CGNL1, TSC2, SSR1, CACTIN, LOC105372321, SERPINE3, PEMT, SYPL1, MON2, OPRM1, NBEA, CHEK1, LRR1, ATP5MC3, TSC22D4, KDM8, MFSD2A, ATP10A, TUBG1, DENND5A, MORF4L2, CDC42EP4, AC009487.3, PFN4,
PCBD2, TRPC5, ABHD11, FKBP4, PRSS30P, ABCC12, ENSG00000196433, TMEM213, MACROD1, ENSG00000270299, LEPROTL1, BCL2L1, CCNB2, ENSG00000237923, SEPTIN9-DT, PPP2R2D, HIPK2, TSEN54, PTH2R, WDR93, PTPN2, NFATC1, RBM27-POU4F3, POLG, PDE3B,
LIN37, ZFP41, NUMA1, ENSG00000274269, TROAP, C2, OXSM, DGCR5-1, PCMTD1, HEXA, PPIL4, LOC124904640, CEP43, ANO1, TM7SF3, AQP11, TFAP4, PPP6R2, GBX2, ENSG00000228175, RPS10, MTNR1B, STX16, PTPN3, PUS3,
TMEM145, UBN1, DTWD1, ENSG00000224128, SMTN, ARID4A, LINC01356, RPL27, MTMR10, AC015802.4, BBC3, NAT9, LRRC32, KIAA0040, LINC01902, ODAD3, MGAT5, RAPGEF3, CYP39A1, OPCML, MIR4767, AF131216.4, FGFR1, PPP2R5A, ENSG00000225774,
ENSG00000250622, CACNG4, ARPC4-TTLL3, RCOR3, PROC, KCNK4, MESP2, FXYD3, ENSG00000158747, AVEN, CMBL, MRPL28, ACVR1B, EIF2AK3, DAGLA, TMEM45A, LHFPL3, HIKESHI, CFAP57, MT1F, LRFN2, NOS3, ATP13A4, LOC101928450, CHPF,
COL6A3, BBS7-DT, TPGS2, PPM1L, COPS7B, PRR35, ZNF385D, TRA2A, NSA2, PPP4R1, RALYL, ENSG00000250391, STMND1, PAK6-AS1, SECISBP2, ZNF703, GSK3B-DT, ZNF417, SULT4A1, MRPS16, RASAL2-AS1, CAMK2G, ABHD6, ENSG00000238290, PLD5,
RABEP1, SLC19A2, MCCC2, FSCN1, EFNA5, IGSF22, SLIT1, ZNF101, AC011455.1, PRMT2IP, TICAM1, ENSG00000273297, EMC8, ELOF1, DENND11, MYO3A, CLNS1A, YWHAE, PDCD10, AC068790.6, SYNE2, ZMYM6, DTNB, DBNL, ENSG00000230021,
GMFB, EVA1C, GNRHR2, MYO5A, CCBE1, ENSG00000245330, LARP4, SLC2A5, UTP4, CFL2, EPHX4, KCNK12, DDI2, ATL1, AC022509.3, CMTM8, ENSG00000239523, TBXA2R, LPXN, CTSC, SNHG25, LSM14A, PRKCI, ENSG00000272135, GTPBP1,
AC002456.1, DENND6A, SPATA20, RASD2, KLK10, KLF2, AC003102.1, RN7SL160P, UBE2Q2, ENSG00000226886, PSKH2, KLK6, HAUS1, SOX17, ENSG00000258311, CRIP2, MUC3A, AC244517.11, ARHGEF6, LINC01494, AC116021.1, SLIT2, LYPD3, ENSG00000261151, EEF1GP7,
FSIP2, AKR1B1, VPS13B-DT, FAM187A, MARCHF11, ENSG00000260714, NOMO2, PPP1R14B, ZSCAN26, MYOCD, NPM1, KPNA5, PHC1, DNER, DCLRE1A, FAM81A, MCIDAS, ENSG00000238242, PIK3CA, CLOCK, ABTB1, CFAP61, CFAP58-DT, EIF6, IFI6,
ENSG00000238058, RPS6KB1, TYK2, NMNAT3, PREP, YY1AP1, SLC25A16, NTRK1, PALM3, MTRR, FOXA2, ENSG00000236333, AGTR1, TTC31, DBNDD1, RAP2C-AS1, GPI, RASGRP3, RPIA, TUBA1C, PHF19, MTLN, AP005329.3, SUN5, ANKRD42-DT,
RNU11, CCNB1, DHX36, LCORL, ENSG00000228350, ENSG00000279799, CEP89, ENSG00000224680, PLXDC1, GPR63, ENSG00000230641, Z97200.1, DIS3L2, IER5L, PHACTR2, RIPK1, SPIN1, NUS1, KCTD18, ZC3H6, NRXN1, HMGN4, MLPH, CA5B, ATXN2,
CACNG6, SCCPDH, PRSS16, FBXO21, ENSG00000278924, ART5, HSPA4, SMIM20, RAB4B, SYT5, C14orf39, ENSG00000279708, KRT19, IRF2, H2AC16, DNHD1, UIMC1, AC008543.5, PENK, ZBTB9, TMEM39B, ENSG00000240790, ITGAE, ACTMAP, IFT20,
LIX1L-AS1, MYBL1, LETR1, DNMBP, U2SURP, CPEB4, ENSG00000217805, GSTM2, SMARCA1, RPS12, ENSG00000238049, FOLR1, CYCSP5, SGMS1, ZNRF2, JUP, NELFA, E2F8, TTLL7, TFB1M, LSM10, FAM13A, MXD4, CREB3L4, EGFL7,
TELO2, TTC39B, REXO2, EGR4, MIR152, ZBTB45, ZNF93, PEX5L, PWP1, TCF4, ZNF470-DT, CLIC1, LAD1, MAGI2, LINC00452, AC110285.6, PLRG1, NFKBIZ, TRIM37, PLAUR, ENSG00000263884, PYCR1, LINC01497, ENSG00000231909, PRDM6,
USP8, ENSG00000256861, SP8, ABL2, GSPT1, GRM2, NR2F1, TBCD, TAFAZZIN, RELL1, PARP10, CLP1, GPR75, SOCS4, TRIM69, ZFAT, ZNF451, SNORC, TRMT10B, ENSG00000233712, TMEM11-DT, NANOS3, EWSAT1, DRC10, GUCY1B1,
SLC16A7, SERPINB2, PCNT, MTMR11, CDIPT, EOLA2-DT, SBSPON, PRR29, ATP11B, TEPSIN, CHN2, BRF2, SNRNP25, MST1, SCNN1B, ENSG00000243766, ORAI1, FAF1, AC000403.1, ZNF576, MRPL46, ADAM23, ARHGEF17, ENSG00000259750, CACNA1B,
ENSG00000258999, AC026368.1, THRAP3, THG1L, ALDH1A3, UPF3A, CPSF2, MOSPD2, ULK3, RN7SL555P, SPRED1, JMY, TLE2, ENSG00000253553, ERVK3-1, CEP44, SLC12A8, DMTF1, CCM2L, DES, PRNP, LIPA, GPATCH2L, EMC2, RBM48,
HERPUD2-AS1, FAM131A, APPL1, IGSF21, ABCG1, CAMKK1, AXIN1, HDGFL2, PCDH1, ZNFX1, TMEM169, NOP2, ZWINT, MIR212, MRPL20, GAK, MLF1, AC073115.1, TNKS, IFNL4, MARS1, NOP56, MAP3K1, CLYBL, AP007216.2,
FOXG1, TACR1, LRRC49, LRRC37A5P, RTN3, RNU12, DEUP1, ENSG00000185960, CLDN23, MTRF1, GOLGA2, SLC4A4, OXA1L-DT, GK5, RND3, TMEM74B, ENSG00000180071, INSYN2B, RNMT, WNT3A, DAP3, LRP1, ZNF274, HPS3, CHKB-CPT1B,
MINDY4, MICOS10, ENSG00000248456, ENSG00000246100, OLFM3, KIAA0825, SUGT1P1, TNFRSF13C, HSPA9, DMKN, ENSG00000224808, HID1, UBE2Q2P13, ZNF717, C17orf58, PDLIM7, LHPP, ZNF821, GRIN2A, CRYZ, TSPAN10, LZTS3, SMARCAD1, AL020997.2, PLAAT1,
SHISAL2B, ABRAXAS1, RABGAP1L-DT, STT3B, PLPP4, LOC124903670, FUNDC1, ADPGK, RNF113A, GAD2, USP21, POLR1A, ENSG00000279423, FAM193B, BORCS7, MIR99AHG, ENSG00000250644, SOX6, WDR17, ZBTB18, ENSG00000255073, EXOSC8, GATD1, AL021878.2, TRIM24,
ENSG00000249599, GPHRA, ACAP3, MON1B, C8orf58, NKRF, FAT4, HNRNPUL1, GPKOW, FAM169BP, HDLBP, SAC3D1, DOLK, FERMT2, MIR4731, PDIA6, UBE4A, EDIL3, SIN3A, NCALD, ST6GALNAC6, ENSG00000270316, ENSG00000278997, MTRF1L, ACTR1A,
NUMBL, CCT6A, OTUD4, IL11RA, PRDM16-DT, ENSG00000254692, EPB41L4B, HMGCLL1, QSER1, RPL22, TLCD4-RWDD3, LOC730098, ADRA1B, ENSG00000241622, ATP6V1F, PDK2, RINL, RPS23, DNASE1, FAM76B, ENSG00000279416, CHMP4C, MIR5588, DPH6, GPD1L,
NUBPL, TRAF4, SNORA24, DDOST, DHFR2, SRSF12, PNPO, UBR2, LOC124903852, ENSG00000236617, ENSG00000260000, CDCA2, LOC105370802, SMAD7, ANKRD23, NPTXR, QPCTL, ZNF326, COL6A4P1, AP003419.3, VEGFA, ITGA4, AFG1L, ABHD14B, POLR2M,
AC073071.1, KCNJ1, CALD1, MAGOHB, MMD, LIN52, ARMC9, PATL1-DT, ENSG00000226944, TBCK, BTAF1, SFTPB, MCAT, ZNF805, TRIM46, DDIT4-AS1, ENSG00000223349, RNLS, RNU6-1125P, WWC2-AS2, MIR3143, NRL, SPATA18, AC003965.2, MRPS6,
SPATA7, ENSG00000227141, ZFP36, MAPK8, SH3RF2, TMEM178B, NDNF, ZBTB25, SETD2, ENSG00000277460, SMIM26, FMNL1-AS1, CNGA4, TERF2, SUGT1P4-STRA6LP, ITPR1, TCF12, ENSG00000257252, ARHGAP31-AS1, MFSD1, SNRPD1, ENSG00000212127, ENSG00000239569, TBK1, PODN,
CRPPA, AATF, GINM1, VDR, MIR6080, KIF2A, TLE5, GOLGA3, TSPAN7, IFI30, RPS25, AFF4-DT, MAP1LC3B, LINC02733, KIAA0319L, MAPKAPK3, COA3, RRAGA, FANCD2, FMNL2, SCARB2, SLC9A2, CGN, CPEB3, SMG1P5,
UBAC1, RN7SL863P, LINGO1, CWC25, ADGRE2, LAMP5-AS1, LOC283683, ZNF185, UQCRFS1-DT, NSL1, PGAP3, RIBC1, CORO6, ENSG00000235079, LOC101927702, LINC00680, ENSG00000278901, PLEKHG4B, MTUS2, NPAS1, ZNF114, SV2B, THSD7B, SNX8, MEX3D,
COL25A1-DT, ENSG00000267265, DIAPH3, AL157888.1, RBBP8, NDRG1, ENSG00000264564, ZNF442, C1orf52, MANEA, C19orf33, ZNF195, RPL10A, RXYLT1, VAMP2, SATB2, IPO11, LOC100130612, DHRS4L2, SORL1, RN7SKP175, MIR148A, THOC1, MTCH1, PSMB8-AS1,
NUP210, GRASLND, ZFP37, TMEM245, GREB1L, ENSG00000256825, FTH1, SFTA2, DHDDS, RNU4-66P, SBNO1, SPIRE2, ANKRD31, AC026770.1, CLYBL-AS2, LOC124900430, PTPN5, CD24, AC231533.1, TRIT1, TMEM26-AS1, UBA2, SPMIP6, PCOLCE, USP42,
ADAM12, ADARB1, CAV2-DT, S100A13, CBX5, CLDN12, MRE11, PRKN, AC021146.12, ENSG00000276100, RNU4-63P, GCSH, USP31, RRP1B, CHD7, ANKRD16, ENSG00000212528, KCNB1, TRPM4, AC010336.1, ABAT, MTSS2, ABHD14A, EXOSC3, IRAK2,
ENSG00000276431, ZNF630, PSMG3, SH3GL2, RNPEP, RRP15, ACTA1, NPY1R, WFDC2, ATP5F1A, PVR, YPEL2, USP16, MBIP, UBAP1, HMGN5, NMI, CKS2, SNAP23, LTAP1, AC006483.2, ARRB1, LINC02076, ANAPC2, OPLAH,
EDEM1, ASPHD1, CHDH, AC068205.1, ZCCHC7, PTCD1, OLFM2, MDH2, ZNF880, SHC4, BAHD1, PRECSIT, ENSG00000233058, HPS6, ADAM17, OSBP, TBC1D13, GORASP1, HK1, ENSG00000279227, XPOT, RAD21L1, GRIA4, GFI1B, NOVA1-DT,
FBXO44, PPP1CA, ADA2, ENSG00000248493, ENSG00000280129, NCAPG, GTF3C6, HAS2, FKBP9, PRKD3-DT, FBXL2, ZFYVE1, ENSG00000272104, PAPOLA, AC087289.2, HOOK1, ZNF7, RIOX2, TMED7-TICAM2, EIF2B2, KHDRBS3, CHCHD7, LINC00941, MED25, FAM229A,
STK32C, CYS1, MACROD2, TPT1, PALD1, KDR, RBM42, LOXL3, CFAP74, ENSG00000259725, SUGT1P3, DLEU2, MIR4530, ENSG00000225236, ZNF787, ZNF516-DT, ENSG00000279691, MED22, MAPK6, LINC01970, SCN9A, CAMK1, GNL3L, CTNNA1-AS1, NEUROG1,
SRGAP1, IFITM2, ZNF8-ERVK3-1, NUB1, GPALPP1, AFG3L2, ENSG00000280530, ENSG00000254610, TIMM44, MUC1, RNF150, UFD1-AS1, CATSPERG, GJD2-DT, SERTAD1, SNRPE, TSPAN17, CDRT15P3, PTCHD1, ETHE1, ABTB3, TMEM203, TSHZ2, FAM149A, CATSPERQ,
ARL14EP, IRX4-DT, KCP, GBA3, CLASRP, DDHD2, HIF1AN, RPL36A-HNRNPH2, DDX50, DAZAP1, HSPA14, RASGRP4, RBIS, AP4E1, HAPSTR1, NRSN1, SPEF2, NMNAT2, SDE2, AMPD3, CSNK2A1, OPTN, CREBZF, TP53BP1, RIN1,
MRGPRF, ILRUN, ENSG00000283263, ZBTB44-DT, KIF26B-AS1, ZNF160, KLF8, ENSG00000251131, QSOX1, ENSG00000259367, DUX4L26, ENSG00000245526, AC011815.2, GNAT2, ENSG00000275559, SAMD15, RASSF1, TLN2, IFT140, ARPC5L, CLK1, CDC42BPG, MAP1B, MPP2, PPP1R35,
PCP4, CTBS, SLC49A3, C6orf132, NLGN4X, CUL5, MYOD1, ZSCAN29, ENSG00000268750, BEGAIN, ZNF623, SOX7, CCDC142, RAB28, ACOX3, SPTSSA, AMBRA1, CD58, ENSG00000254732, SRRM1, AL353708.3, AC004233.1, NCOR1, ZNF852, EMC7,
ENSG00000212717, GRIK4, LYPD6, LETM1, ZNF75D, ENSG00000267475, ENSG00000205622, AP001437.1, CHMP7, RASIP1, MAP1LC3A, SLC25A6, TAF7, DMC1, ZNF341, B3GAT1, ENSG00000228242, EIF3K, P3H3, VPS39, LAMB3, LACC1, GRIN2B, SERPINB7, TOMM7,
RPL27A, STEEP1, LINC02011, GIPC3, AKT3, ENSG00000260233, PEX16, KCNIP1, TAF1D, PRPSAP1, PCDHB16, ZMAT5, AC092675.1, RNU7-27P, MIP, UBE2S, TYW3, ENSG00000255872, MIX23, ENSG00000272502, TPPP, GUSB, MIR31HG, ATXN7L3, ESD,
KEAP1, PMS2, FOXJ1, ENSG00000237786, UHMK1, LINC01381, NUP93-DT, ENSG00000259564, DPH6-DT, ENSG00000259066, ATP6V0A2, CEP85L, MCTS2, ENSG00000224358, CRNKL1, H2BC12, SLC25A39, MT-TL2, MIR4727, AC100830.2, KCNA3, ATG4B, EEF2KMT, SORD, ZBTB20-AS5,
RFXAP, MPDU1, PIPOX, REEP6, ZBTB46, LOC124904544, MALT1-AS1, FOXJ3, ATXN1, AC114956.3, ZNF184, RHOBTB1, CCM2, AL354919.2, KLF4, AC106789.1, KCNQ4, PIK3R5, HMGCL, GCLM, AL133299.1, CHGB, R3HCC1, MAK16, SNORD59A,
SLITRK3, CCDC93, RAPGEF6, WDR19, SLC6A11, LOC101927993, TCF7, LBX2, PCSK1, ENSG00000283162, MAPK11, ZBTB3, KPNA1, ARHGEF3, CCT4, DPF3, TAFA2, UBN2, FBXO45, TGFA-IT1, SALL3, PIKFYVE, GSTO1, CA7, RNF4,
RPS11, MAP3K5, MICB, WDR72, ZNF443, ENSG00000175170, VARS2, SAFB, RPL8P3, COX7B, SUGT1P4-STRA6LP-CCDC180, EFNB1, RAD51B, FBXO39, MSC, MIR4488, PRKG1-AS1, FOXA3, KLHL42, AL583722.2, KIRREL2, RAI2, EIF3J-DT, PHACTR3, MIR3912,
ZNF132, TLE4, MYEF2, TRMT44, AIRE, RLN1, BICDL2, AC009487.1, MCM9, KLHL20, PFDN6, RIPPLY3, CSNK1G2, CHMP1A, ENSG00000235189, ENSG00000235354, KLHL28, SAP30L, ZNF708, PET117, MYH10, RBM33, KAT6B, SORCS1, KLF11,
SERPINB1, CIP2A, GEN1, TBC1D9, XK, SERGEF, WNT7B, ZNF765, SMARCA5, CEACAM21, ENSG00000254427, GSG1L, AC241644.2, ENSG00000251357, RAB30-DT, SNRNP35, CDH8, FAR1, CIB1, C19orf81, ST7-OT4, NCCRP1, TIMM9, ISY1, AC022201.2,
RXRA, RPS27P5, ZZZ3, KCTD9, HIST1H3B, STIM2, LINC01686, HSCB, ZNF593, FRG2IP, GNAI1, CCDC32, CPSF7, ZNF738, MPIG6B, IL10RB, TREX2, ZNF354A, ENSG00000255292, MYO1B, GPRC5C, TMPRSS11F, ARHGAP40, RXRB, PLK3,
SALL4, SNX5, VSTM2L, WASL, BMPR2, SMYD5, GTF2A1-AS1, LENG1, MZF1, DYNLT2, SCARNA16, LINC01870, NDUFB7, SBK1, LOC100505942, ZMYM2, RALB, ENSG00000227799, ENSG00000258539, TBC1D31, RER1, LINC01126, MOCS2-DT, TUT7, RBPMS-AS1,
FZD4-DT, SMARCD1, RSPH1, RHBDL3, RRP7BP, RGMB, AC020765.2, UBE2A, ZNF230-DT, C1orf122, LNPK, EIF4A2, PORCN-DT, CTNNBIP1, FAM86HP, ENSG00000267125, FAAH, ITGB3BP, SNORD24, RGS19, RAB10, PPP3CC, TXNRD3, MIR7853, IMPG1,
EOLA1-DT, GOLGA5, AL136301.1, CXCL6, SNORA24B, MTRES1, RTRAF, ZNF35, LOC124907725, PARAIL, ZCCHC8, GNG4, CDK5RAP2, AMOTL2, ENSG00000272921, NUDT19, ADCY1, AC025262.1, EEF1AKMT3, MMP19, IGSF11, RP1, KIT, ENSG00000231840, RBMS3-AS3,
LRRC9, POU4F3, TSLIG3C, GPR85, GTF3C5, ZBED3-AS1, HS1BP3, PHF7, ENSG00000236008, TMEM216, TPP1, ENSG00000232897, FRMD5, BIRC7, PALM2, TUBB4A, AC097639.1, PEX1, PNMT, UBXN11, PAF1, LINC01551, CHLSN, AL034428.1, IWS1,
PXN, GABRB2, SRR, ANGPTL4, ENSG00000228323, TTLL9, AL121992.2, MIR760, SV2C, TUBG2, HERC5, GSDMA, RPS9, PDK1, TUT1, LAP3, NCOA3, GCA, NCOA4, PIGB, LOC124903031, HAND2-AS1, AL645608.1, CYP1B1, TMEM33,
ZNRF1, CD1C, PPP1R9B, SLC30A10, TXNL1, TACC2, RBM8A, TCHP, RYR3, ENSA, TDRD5, ENSG00000277288, AC012313.9, ENSG00000220326, ENSG00000227543, YAP1-DT, UNC119B, ENSG00000273249, CIMIP1, VSTM2A, SLC35B1, KPNA3, ENSG00000175604, AC024267.6, SAT1-DT,
SEL1L2, ARHGEF28, BID, FCRLB, TRMT2A, RIMKLB, REXO4, RAB3GAP2, OSBPL1A, MIR933, AL596087.3, AL080276.2, KCTD2, ENSG00000176700, STK10, NRG3, CXCL16, RNF10, GJA4, ZFP2, PDE4DIPP6, PSMA4, LENG9, STK33, AAR2,
LFNG, ATP1A3, PECR, H2BC11, LAMA4, MPPE1, ENSG00000235910, PAFAH1B1, BABAM2, RNF215, SLC27A5, ECHDC2, THOC3, MRPS30, ENSG00000279539, OTULINL, HAX1, AF186192.1, ICA1L, AC010163.1, STON1, Z82196.2, ENSG00000283224, HADHB, AC021491.1,
GINS4, TAP2, NHS, SLC25A19, NAT14, ZNF784, WDR46, MIR6863, CNOT8, LRATD1, PLG, RNF11, LILRB1, ZNF19, POLR1F, FOXC1, TBC1D15, SPATA41, MTHFS, NPNT, FBXW11, HSP90B1, RPL31, P4HB, RNF227,
AMZ1, WNT5B, VIM, AGBL2, BUD13-DT, LINC02614, GPR3, SLC6A4, NIPSNAP2, PHLPP2, VDAC3, ENSG00000203497, TBCA, ENSG00000248840, SPAG9, SKIC8, NDUFB2, CPT1A, MT-TC, BRMS1, ZNF446, CCDC6, MARCHF6-DT, H2AC12, RIT1,
YARS1, GUK1, SELENOF, SPMAP1, PODXL2, CACTIN-AS1, DCHS1, RING1, DNLZ, BTF3L4, PTPN18, ARMCX4, LPCAT1, GPRC5B, ENSG00000278072, HNF4G, ZNF8, OR4F13P, LINC02525, PURG, ENTPD1, AKT1S1, GNG12, ENSG00000268892, CAP2,
TMEM11, BCAP29, LAMTOR1, MIR762, DSN1, KCNN3, CRISPLD2, TENT2, TMEM164, ST13, ENSG00000268790, ZFP42, RNU6-92P, GAS6-DT, ENSG00000280222, ALG13, ENSG00000231170, CDK9, ENSG00000279908, ADD1, CHST3, LINC01116, RPF1, AC092720.1, DOCK3,
CNOT2, AXDND1, PER3, VTI1B, ENSG00000277511, HADH, RICTOR, LRRC34, CELSR1, GJC3, CALM2, TSPAN12, ADAMTS14, ZNF763, ENGASE, BTF3, C5orf47, PPT2, MCUB, SPATA32, STK4, PRSS36, PPARA, AL161785.2, RNPC3,
LCMT1-AS1, PLEKHA8, POLE4, CNTNAP2, PRPF40B, UROD, ENSG00000278045, GRAMD1C, APLN, AL359764.1, ENSG00000283590, IL13, ENSG00000224616, RAB39A, TRIM33, CLPTM1L, MCM6, HOTAIR, CHAF1B, BCKDK, ZNF333, ACTR3C, PRR14L, TSSK6, FLJ38576,
FKBP4P6, CTDP1, ENSG00000258186, SNORA57, PSMC3IP, PLA2G15, LINC03126, DOCK4, KRTAP13-1, SLC26A2, TMEM235, ENSG00000260173, EFCAB6-DT, DNAJB13, LSM5, OASL2P, GLDN, HYCC2, KCNMA1, PABPN1, DIDO1, SH3YL1, SMG8, AC026471.5, RPP40,
NIPA2, ENSG00000267422, RPL36P1, CLCNKB, LINC02851, CEP15, ZBTB12, ENSG00000265179, NR1H3, PDE6C, SAG, KIAA0753, DPP10-AS1, MBNL1, AL138995.1, SLC40A1, TERC, SZRD1, SNX11, MIAT, GALNT1, ZNF674, ST8SIA2, MIR9-1HG, ZNF441,
PPFIA1, NUDT1, Y_RNA, VTRNA1-1, ENSG00000244649, MIR137HG, MTNAP1, ADAMTS6, EHHADH, LIN28B, ENSG00000164616, COG3, PLK4, ENSG00000229334, ASAP3, TBC1D8, GCM2, UTP20, STXBP5, CD83P1, ENSG00000233836, ARMH1, TM2D3, FAN1, ZNF41,
MED15, AC087623.2, PPEF1, FKBP2, CDC20, MAJIN, ENSG00000283529, ENSG00000258569, ENSG00000225885, ASIC1, FAM161A, ROMO1, SOX5, ANXA6, ENSG00000272525, AC024619.2, CD6, AL390860.1, KHSRP, NPR3, NCK2, ASCC3, ENSG00000259984, AC067750.1, DCUN1D5,
C10orf143, RYR2, PSMD9, SENP7, CHRNA9, MMP16, RNF216P1, ADH5, AC126763.1, ODF2L, ARHGEF10L, CDC5L, CRELD1, TNIP3, ENSG00000257341, ENSG00000260213, ADO, GKAP1, AC010980.1, EIF3M, FXYD7, CDK6, OSER1, CSPG5, NT5C3A,
ENSG00000270876, TMEM92, VPS35L, NFXL1, ACO1, ECT2L, AC009522.1, ZFHX2, SPDYA, CSGALNACT2-DT, STK32B, FABP3, ENSG00000257097, CARD8, AC079174.1, AC022784.6, GATA6, ADRA1A, EML6, RNU1-58P, ATP13A1, RPS3, PARD6G-AS1, ZNF280D, ZNF837,
TOLLIP, ZBED5-AS1, AC010997.5, PLS1, SLFN13, SMURF2, REXO5, SERPINH1, BRD3, AC099684.3, GLOD4, MAZ, RGS20, EPHX1, DNAAF5, TSPAN19, EPAS1, GATA6-AS1, ENSG00000225264, MBLAC1, NQO2, SGPP1, PARD3B, AL121901.1, TPD52,
DMWD, ENSG00000228695, LINC01436, MRPL27, KIRREL3, TIGD5, CDH10, DDX52, MOB1B, PDE11A, SDCCAG8, PHETA1, ENSG00000278200, AP003680.1, PIEZO1, CBLN1, FUNDC2, NUCKS1, AC004771.3, ENSG00000223473, FAHD2A, KLF16, AL162311.3, C22orf23, GUF1,
ENSG00000283663, LOC101929609, SAMD3, RRAD, COMMD7, FBXL14, ENSG00000273106, ENSG00000263017, ENSG00000274716, KIFC2, ENSG00000233098, HELZ, CCPG1, NSD3, RANGAP1, AC135050.5, CDH9, ENSG00000277916, ENSG00000258957, DSG2, MEIS2, IFI27L1, ACAA2, CCDC117, SLC5A7,
PRRT3-AS1, KCTD16, ESRRG, SLC39A14, SEPTIN3, CACFD1, SNORD45C, CFAP210, SEMA5A, RRAGC-DT, IBA57-DT, S100A4, NT5DC1, MAN1B1, LOC107984643, ARL4D, OR7E47P, PRPS1, GPR108, FUS, NDP-AS1, WDR12, AL138762.1, ENSG00000271888, TRH,
NTRK2, CCDC40, TLNRD1, DACH2, ENSG00000231154, CCDC63, SKIC3, TRAM2-AS1, RNPEPL1, CDYL-AS1, PRRT1, ESYT2, CASTOR1, ATP10D, SOX10, ENSG00000231711, TMEM179B, ENSG00000259753, BEND3, DANCR, PRKDC, RPL37A, EMC1, SPECC1-DT, SLC17A9,
DOC2B, ZSCAN5A-AS1, C1orf220, MYG1-AS1, ZNF687, COQ9, HEATR4, LINC02901, ARHGEF1, RNU2-63P, ZFX-AS1, ZSCAN9, TAMM41, ERH, OLFML2A, DOCK7-DT, KIAA1755, YRDC, NRXN1-DT, ENSG00000253669, ICAM4-AS1, ENSG00000244560, LRRC36, ENSG00000268364, RFX1,
ASXL3, GRIA1, NUP35, DHFR, PTGR2, PRPF38A, TRMT2B, DMXL1, INPP1, USP6NL, DNAAF3, PRDX5, ENSG00000231304, CLTCL1, NGFR, KLF13, AC022613.2, GBX1, STC1, CXCL17, MIR4470, MED20, SNHG31, STX16-NPEPL1, WTIP,
UBE2D2, ENSG00000259235, AHCY, FNDC3B, GPN3, ACVR1, STARD5, MRPL21, NCKAP5-AS2, LINC00960, GCHFR, POLG2, ENSG00000244573, ENSG00000256518, ABI2, SLC66A1, TNK2, LENG8, ENSG00000256632, PCGF3-AS1, MZB1, PC, SELENOS, PPP2R3A, GTPBP6,
CTDSP2, ZCWPW1, CKMT2-AS1, ENSG00000251209, FMC1-LUC7L2, ENSG00000280152, ENSG00000203441, GLUD1, DUSP15, SIAH1, DNMT3B, LINC00943, RESF1, ENSG00000224441, ANKRD18B, ZFAND5, NPTX2, NEAT1, SAT1, IFT74, ABCC11, AC004257.1, TFDP2, SCARNA11, ENSG00000255326,
COG4, ARL2BP, AL160313.1, TTPAL, LY6H, MOXD1, PDCD2L, ENSG00000225678, SUN2, ISG15, LERFS, TTC4, LOC124900217, LPGAT1, PAQR9, PYCR3, NANP, MIDN, PABIR1, FST, ZNF26, GPC1, ACLY, STARD4, ZNF771,
HES4, ENSG00000267002, HDHD3, THADA, GSDMD, DHX35, EEA1, ENSG00000237499, STX11, HNRNPH2, UBE2E1, ENSG00000232046, KDM3A, TCEAL1, CYB5R5, PTRH1, PUM2, RNASEH2C, BIRC2, CCT6P1, USP34, ZNF250, SRF, ENSG00000226355, PGD,
BEAN1, TMEM123-DT, ENSG00000227540, AHI1, MRM2, SCN8A, AL606834.2, PRDM10, WDR38, ITGB5, ARHGEF7, DENND3-AS1, ATP5PO, LSM3, ZFAND2B, CLCF1, AC007405.3, ABT1, B4GALNT1, GDPGP1, AL139412.1, ADAMTS2, ENSG00000186301, LINC01524, MAP3K8,
ENSG00000258924, WNT5A, SEPSECS, FLT4, NSUN5, WDR49, ENSG00000260641, CCDC92, TST, INTS4, PTPN21, ZNF575, LINC02303, ARFGAP2, AC008060.2, GUCD1, C1S, BCLAF1, ENSG00000204422, JPH1, MIR5691, CC2D2B, MT3, POP7, MAST2,
ENSG00000282527, GLI2, ELMOD3, CRACDL, ENSG00000259404, NHLRC3, HACD4, ZSCAN32, SMPD1, DHX30, MIMS1, RNF32, Z98742.1, SPIN2B, RNY1, AC079447.1, SLC48A1, ENSG00000229582, WDR83OS, CRTC2, TAOK1, ENSG00000267245, RNF19A, CDIP1, CSNK1D,
TBX6, AL162171.1, ZNF214, RPL15, AL139807.1, PAX4, VSNL1, CSRNP1, UNKL-AS1, FGF16, AC006435.1, INTS8, ENSG00000271949, PSMG1, AL355001.2, CD274, LRRC59, PTPN4, AC006372.2, AC015912.3, CCDC77, DAPK2, AC002310.4, ITGA2, TTC23L,
ENSG00000261614, TSPAN13, KDELR1, LINC00904, MMP23B, DPM1, KCNV1, IGFBP7, FAM217A, CSPP1, ATP8B3, ANTKMT, MINDY3, LINC01775, SPAG7, ANOS1, PLD3, NSMCE4A, POLR2G, GALNT17, AGAP2-AS1, ZNF692-DT, AC009570.1, TANGO2, ESF1,
SDHAP2, CIAPIN1, ECD, TCF7L2, MTG2, PTGR3, ENSG00000223635, STYXL1, BRK1, SHISA9, PRR5-ARHGAP8, PPIF, SLC75A1, NAPB, FANCM, B4GALNT3, JPT1, DGKG, ZRANB3, ENSG00000283445, MT1H, CREG2, CRYZL2P, LRRC43, ARHGEF26,
METTL24, HOXD8, SAXO3, ZNF579, ENSG00000234494, KIF9, B3GNT5, MIR136, STXBP2, HSDL2, LINC01231, PLPP5, DOLPP1, VASH2, ENSG00000267750, AP1M2, PDZD8, CNOT7, TYW2, DMTF1-AS1, EIF4A3, APCDD1L-DT, GDI1, MORF4L1, MIR3659HG,
IRS2, PINX1, AL139424.1, ENSG00000237980, FKBP10, PHYKPL, DYNLRB2, COPB2-DT, RANBP1, ZMYND12, TIPIN, GPC1-AS1, RAB5C, SAP30-DT, ENSG00000253570, NRBF2, CCSAP, RHOC, PRMT9, FTO, MAP9, SLC25A48, USP15, ENSG00000205361, CRYBB2P1,
AC006299.1, ZNF133, TRMT10A, FAUP4, SLC16A6, FRMD4B, ETNPPL, MIR4710, AL161756.1, AC096921.2, SENP5, STPG2, RBM6, TMED2, LIFR, SLC9B2, CECR2, MIR548H2, TGIF2, BDNF, PTPRA, PPP6R1, DDAH1, ENSG00000237200, ENSG00000245694,
CT70, ZFP69B, STKLD1, CCT7, EGFLAM, DNAJC7, NMB, SLC27A6, FASN, PROCA1, AL022067.1, MOV10, ENSG00000206145, ENSG00000237637, NCOA7, TBC1D12, RNA5SP530, SLC22A15, PAFAH1B2, APRT, EIF2B4, MRPL51, THAP5, CDK5R2, DLG5,
ENSG00000228432, ECT2, MBD3L1, TFDP1, RNF166, ACADS, JMJD4P1, TAF11, AL109811.4, ZNF420, SOCS7, STXBP4, CLCN5, ISM2, ENSG00000258982, RGS8, KHNYN, NUBP1, ENSG00000271547, LINC02685, PPAN, RFXANK, ENSG00000274330, AGPS-DT, AEN,
CMTM6, LOC124904642, NCBP2, MROH3P, ENSG00000261067, WASHC2C, UBE2G2, AMN1, C3orf38, HLCS, PSAT1, RASGEF1A, CEP170, ENSG00000231808, ACTN1, AGBL5, UTY, YY1, FKRP, TLR3, ADCY4, EDNRB, SYNPO2, PCDH19, AL034548.1,
SLC4A8, FAM174C, DNAJB5, PCAT7, PRKCZ, WDFY2, ENSG00000167774, POU3F4, SCLT1, TTLL12, SHD, EYA2, EPM2AIP1, MED19, JOSD2, AC068724.1, RN7SKP61, ARHGAP20, IFT122, ZNF860, AC010504.1, IZUMO4, GNPDA2, ZBTB1, UQCRQ,
AC018653.1, LNC-LBCS, WDR1, ZNF213, RPL15P1, AP001107.2, ENSG00000229201, PLA2G5, ATP2B3, LRP4-AS1, TNRC6C, MILIP, AKAP2, BAIAP2-DT, DPY19L2P3, INO80, FBN2, RACK1, ENSG00000280182, ENSG00000228791, ITGAV, B3GNT7, ENSG00000276386, TVP23C, TRIM36,
TRIM6, CDCA7, TLL1, ARPP21, ENSG00000256969, ENSG00000242737, MED13L, DPY19L2, FBXL8, PTPRN2, MRPL18, DOHH, JMJD7-PLA2G4B, MUS81, TMEM220-AS1, ZNF573, UBQLN1, AC093627.1, IFITM10, RALGPS2, ERICH1, DCAF12, MAGED1, TRIM9, AGPAT5,
TWSG1-DT, SCN5A, ENSG00000229106, TUBA8, NBPF12, BATF3, CCN2, LOC100420514, SF3B6, NEK6, CEP162, AL392172.1, C1orf87, ENSG00000279140, SCRIB, KIRREL3-AS3, UBE2F, PFAS, ZC3H13, CEP135, ALOXE3, ENSG00000271071, BRWD1, ENSG00000257379, ANKRD20A11P,
BTC, MYD88, ENSG00000182057, SEC11C, PCBP2, ASIC3, SLC39A3, GALNT8, ENSG00000253695, RASGRP2, EBNA1BP2, CALM3, THY1, ENSG00000270469, MORN4, RWDD3-DT, ENSG00000250243, APEH, POLR3A, DPF1, PPT1, AC018926.2, ENSG00000226853, MAP3K3, ISL1,
LY6G5C, ENSG00000272980, SKOR2, MIR4320, ACSS1, AP3S2, MPHOSPH9, RNU7-171P, LASP1, MIR3166, LINC00851, LOC101927572, ITIH5, FBLN1, AL356859.1, GSS, NPY, ACBD3, FGF8, SUPV3L1, DUSP8, LENG8-AS1, LAMTOR4, TXNRD1, ENSG00000227671

Factor: KDM4A (lysine demethylase 4A)
